oligosaccharyltransferase complex binding
Arabidopsis thaliana, Gene Ontology annotations

Binding to an oligosaccharyltransferase complex.

Identifier: GO:0062062
Parent terms: is a protein-containing complex binding
Aspect: molecular function
Evidence codes: IBA biological aspect of ancestor

Genes annotated directly (1):
- AT4G29735 (uncharacterized protein): enables, IBA
